PMC3188957 F4
Homo sapiens, Enrichr library PFOCR Pathways 2023

Study: PMC3188957
Set type: genes read from a pathway figure of a published paper
Resource: https://pfocr.wikipathways.org/

Genes (11):
UGT2B1, ANTXR1, CD36, UGT2B15, MGAT3, CHGA, UGT2B10, S100P, MIF, UGT2B17, UGT2B34
